Organism: Homo sapiens
Source: miEAA, GO Annotations indirect mature

microRNAs (96):
hsa-miR-16-5p hsa-miR-1827 hsa-miR-19b-2-5p hsa-miR-514b-5p hsa-miR-19a-5p hsa-miR-19b-1-5p hsa-miR-4755-3p hsa-miR-4784 hsa-miR-513c-5p hsa-miR-431-5p hsa-miR-650 hsa-miR-6858-5p hsa-miR-7160-5p hsa-miR-8065 hsa-miR-6086 hsa-miR-4781-3p hsa-miR-34a-5p hsa-miR-4656 hsa-miR-6499-3p hsa-miR-4768-5p hsa-miR-6840-3p hsa-miR-320a-3p hsa-let-7a-5p hsa-miR-4435 hsa-miR-92a-3p
hsa-let-7d-5p hsa-miR-2117 hsa-miR-1910-3p hsa-miR-455-3p hsa-miR-6873-3p hsa-miR-744-3p hsa-let-7c-5p hsa-miR-616-5p hsa-miR-4524b-3p hsa-miR-196b-5p hsa-miR-665 hsa-miR-4721 hsa-miR-4458 hsa-miR-6511a-5p hsa-miR-6885-3p hsa-miR-373-5p hsa-miR-4423-5p hsa-let-7f-5p hsa-miR-5691 hsa-miR-7162-3p hsa-miR-877-3p hsa-miR-4699-5p hsa-miR-193a-5p hsa-miR-377-5p hsa-miR-6876-5p
hsa-let-7b-5p hsa-miR-6805-3p hsa-miR-6848-3p hsa-miR-588 hsa-let-7g-5p hsa-miR-6516-5p hsa-miR-3187-3p hsa-miR-203b-3p hsa-miR-4726-3p hsa-miR-4695-5p hsa-miR-6782-3p hsa-miR-4476 hsa-let-7i-5p hsa-miR-4257 hsa-miR-148a-5p hsa-miR-1304-5p hsa-miR-3915 hsa-miR-6131 hsa-miR-1224-5p hsa-miR-2467-3p hsa-miR-3663-5p hsa-miR-371b-5p hsa-miR-4524a-3p hsa-miR-129-5p hsa-miR-202-3p
hsa-miR-3612 hsa-miR-31-3p hsa-miR-4500 hsa-miR-4689 hsa-miR-3150b-3p hsa-miR-137-3p hsa-miR-6501-5p hsa-miR-378a-5p hsa-let-7e-5p hsa-miR-6759-3p hsa-miR-98-5p hsa-miR-1182 hsa-miR-6833-3p hsa-miR-8055 hsa-miR-372-5p hsa-miR-124-3p hsa-miR-7856-5p hsa-miR-3658 hsa-miR-6843-3p hsa-miR-4446-3p hsa-miR-548s

microRNA set: mitochondrial tRNA 5'-end processing (GO:0097745)
